Large cell carcinoma of lung
Homo sapiens, DisGeNET, curated associations

UMLS: C0345958
Class: Neoplastic Process

Associated genes (32):
- STK33 (serine/threonine kinase 33): score 0.31; UNIPROT; 0 papers
- ABL1 (ABL proto-oncogene 1, non-receptor tyrosine kinase): score 0.30; UNIPROT; 0 papers
- ATR (ATR checkpoint kinase): score 0.30; UNIPROT; 0 papers
- BMX (BMX non-receptor tyrosine kinase): score 0.30; UNIPROT; 0 papers
- BTK (Bruton tyrosine kinase): score 0.30; UNIPROT; 0 papers
- CAMK4 (calcium/calmodulin dependent protein kinase IV): score 0.30; UNIPROT; 0 papers
- EPHA3 (EPH receptor A3): score 0.30; UNIPROT; 0 papers
- EPHA5 (EPH receptor A5): score 0.30; UNIPROT; 0 papers
- FGFR1 (fibroblast growth factor receptor 1): score 0.30; UNIPROT; 0 papers
- MTOR (mechanistic target of rapamycin kinase): score 0.30; UNIPROT; 0 papers
- NEK1 (NIMA related kinase 1): score 0.30; UNIPROT; 0 papers
- NTRK3 (neurotrophic receptor tyrosine kinase 3): score 0.30; UNIPROT; 0 papers
- DDR2 (discoidin domain receptor tyrosine kinase 2): score 0.30; UNIPROT; 0 papers
- ROS1 (ROS proto-oncogene 1, receptor tyrosine kinase): score 0.30; UNIPROT; 0 papers
- TTN (titin): score 0.30; UNIPROT; 0 papers
- TRRAP (transformation/transcription domain associated protein): score 0.30; UNIPROT; 0 papers
- CASK (calcium/calmodulin dependent serine protein kinase): score 0.30; UNIPROT; 0 papers
- LATS1 (large tumor suppressor kinase 1): score 0.30; UNIPROT; 0 papers
- CDC42BPB (CDC42 binding protein kinase beta): score 0.30; UNIPROT; 0 papers
- TRIB1 (tribbles pseudokinase 1): score 0.30; UNIPROT; 0 papers
- MAP3K2 (mitogen-activated protein kinase kinase kinase 2): score 0.30; UNIPROT; 0 papers
- LMTK2 (lemur tail kinase 2): score 0.30; UNIPROT; 0 papers
- RPS6KA6 (ribosomal protein S6 kinase A6): score 0.30; UNIPROT; 0 papers
- ALPK3 (alpha kinase 3): score 0.30; UNIPROT; 0 papers
- WNK3 (WNK lysine deficient protein kinase 3): score 0.30; UNIPROT; 0 papers
- BRSK1 (BR serine/threonine kinase 1): score 0.30; UNIPROT; 0 papers
- TTBK1 (tau tubulin kinase 1): score 0.30; UNIPROT; 0 papers
- MYO18B (myosin XVIIIB): score 0.30; UNIPROT; 0 papers
- DCLK3 (doublecortin like kinase 3): score 0.30; UNIPROT; 0 papers
- TRPM6 (transient receptor potential cation channel subfamily M member 6): score 0.30; UNIPROT; 0 papers
- NIM1K (NIM1 serine/threonine protein kinase): score 0.30; UNIPROT; 0 papers
- ANKK1 (ankyrin repeat and kinase domain containing 1): score 0.30; UNIPROT; 0 papers
